Organism: Mus musculus
Source: Gene Ontology annotations
Aspect: molecular function
Evidence codes: IBA biological aspect of ancestor; IDA direct assay; IEA electronic annotation; IMP mutant phenotype; ISA sequence alignment; ISO sequence orthology; ISS sequence or structural similarity

Genes annotated directly (19):
- Ugt2b5: enables, IEA; ISS; IBA; ISO
- Ext1 (exostosin glycosyltransferase 1): enables, IBA
- Ugt2a3: enables, IEA; IBA; ISO
- Extl1 (exostosin-like glycosyltransferase 1): enables, IBA
- Ugt3a2 (UDP glycosyltransferases 3 family, polypeptide A2): enables, IBA; ISO PMID:22621930
- Ext2 (exostosin glycosyltransferase 2): enables, IDA PMID:10639137; IEA; ISO
- Large1 (LARGE xylosyl- and glucuronyltransferase 1): enables, IDA PMID:23125099; IDA PMID:23135544; IDA PMID:23723439; IDA PMID:25138275; 3 more
- Ugt2a1: enables, IEA; ISS; IBA; ISO; 1 more
- Ugt2a2: enables, IEA; ISS; IBA; ISO
- Ugt1a6a: enables, IDA PMID:8068691; IEA; ISO; ISO PMID:11437353
- Large2 (LARGE xylosyl- and glucuronyltransferase 2): enables, IDA PMID:23125099; IDA PMID:23135544; IDA PMID:25138275; IBA; 1 more
- B3gat3 (beta-1,3-glucuronyltransferase 3): enables, ISO; ISS; IEA
- Ugt2b1: enables, IDA PMID:32093886; IDA (has input morphine) PMID:32093886; IDA (has input estradiol) PMID:32093886; IDA (has input Ugt1a1) PMID:32093886; 2 more
- Ugt1a7c: enables, IEA; ISS; ISO
- Ugt3a1 (UDP glycosyltransferases 3 family, polypeptide A1): enables, IBA
- Csgalnact1 (chondroitin sulfate N-acetylgalactosaminyltransferase 1): enables, ISS; IEA; ISO
- B4gat1 (beta-1,4-glucuronyltransferase 1): enables, IEA; ISS; IBA; ISO
- Ugt1a1: enables, IMP (occurs in endoplasmic reticulum lumen) PMID:22094718; IDA PMID:32093886; IDA (has input morphine) PMID:32093886; IDA (has input estradiol) PMID:32093886; 5 more
- Ugt1a9: enables, IEA; ISS; ISO

Genes annotated directly: enables, IEA; ISO (9):
- Ugt1a2
- Ugt1a5
- Ugt1a6b
- Ugt1a8
- Ugt2b34
- Ugt2b35
- Ugt2b36
- Ugt2b37
- Ugt2b38

Further genes annotated to more specific terms (6):
B3gat2, Chsy1, B3gat1, Chpf2, Chpf, Chsy3

GO term: glucuronosyltransferase activity
Catalysis of the reaction: glucuronate acceptor + UDP-alpha-D-glucuronate = acceptor beta-D-glucuronoside + H+ + UDP.
Identifier: GO:0015020
Parent terms: is a UDP-glycosyltransferase activity; is a hexosyltransferase activity
Child terms with annotated genes: galactosylgalactosylxylosylprotein 3-beta-glucuronosyltransferase activity (3); N-acetylglucosaminyl-proteoglycan 4-beta-glucuronosyltransferase activity (2); N-acetylgalactosaminyl-proteoglycan 3-beta-glucuronosyltransferase activity (4)
